# catenin complex

Organism: Drosophila melanogaster
Source: Gene Ontology annotations
Aspect: cellular component
Evidence codes: IBA biological aspect of ancestor; IDA direct assay

Complex of peripheral cytoplasmic proteins (alpha-, beta- and gamma-catenin) that interact with the cytoplasmic region of uvomorulin/E-cadherin to connect it to the actin cytoskeleton.

Genes annotated directly (3):
- alpha-Cat (alpha Catenin): part of, IDA PMID:18636970; IBA
- arm (armadillo): part of, IDA PMID:18636970; IBA
- shg (shotgun): part of, IDA PMID:18636970

Genes annotated directly: part of, IBA (5):
- Apc (APC-like)
- Apc2 (Adenomatous polyposis coli 2)
- CadN2 (Cadherin-N2)
- Spt (Spitting Image)
- Sry-alpha (Serendipity alpha)

Identifier: GO:0016342
Parent terms: is a plasma membrane protein complex; part of extrinsic component of plasma membrane
